KCNB1 (Homo sapiens): relations recorded in MSigDB transcription factor motif sets

KCNB1 has its expression controlled by EGR1; EGR2; EGR3; EGR4; GCM1; LMO2; MYOD1; PPARA; SP1; TCF3; VDR.